Relations of Homo sapiens LINC01347 in curated interaction databases, through Pathway Commons

LINC01347 interacts with VIRMA (BioGRID) [PMID 29507755].